Organism: Homo sapiens
Source: miEAA, NPInter mature

microRNAs (26):
hsa-miR-101-3p hsa-miR-10b-3p hsa-miR-143-3p hsa-miR-182-3p hsa-miR-190a-5p hsa-miR-190b-5p hsa-miR-196a-3p hsa-miR-205-3p hsa-miR-2115-3p hsa-miR-2116-3p hsa-miR-217-5p hsa-miR-223-3p hsa-miR-3074-3p hsa-miR-30a-3p hsa-miR-30d-3p hsa-miR-30e-3p hsa-miR-3145-3p hsa-miR-335-3p hsa-miR-383-5p hsa-miR-4311 hsa-miR-488-3p hsa-miR-497-3p hsa-miR-509-3p hsa-miR-660-5p hsa-miR-891b
hsa-miR-935

microRNA set: MEAF6
